# Tumour ulceration

Organism: Homo sapiens
Source: DisGeNET, all sources
Class: Neoplastic Process

Score below 0.1, mostly text-mined (7):
- BRAF (B-Raf proto-oncogene, serine/threonine kinase)
- PARP1 (poly(ADP-ribose) polymerase 1)
- CDKN1A (cyclin dependent kinase inhibitor 1A)
- MTAP (methylthioadenosine phosphorylase)
- TP53 (tumor protein p53)
- MIR106B (microRNA 106b)
- LOC110806263

UMLS: C0919645
